Organism: Rattus norvegicus
Source: Gene Ontology annotations
Aspect: biological process
Evidence codes: IBA biological aspect of ancestor; IDA direct assay; IEA electronic annotation; ISO sequence orthology

Genes annotated directly (2):
- Slc29a1 (solute carrier family 29 member 1): involved in, IEA; ISO
- Slc29a2 (solute carrier family 29 member 2): involved in, IDA PMID:12006583; IBA; ISO

GO term: thymine transport
The directed movement of thymine, 5-methyluracil, into, out of or within a cell, or between cells, by means of some agent such as a transporter or pore.
Identifier: GO:0035364
Synonyms: 5-methyluracil transport; thymine transmembrane transport
Parent terms: is a pyrimidine nucleobase transport
